# plasma cell leukemia

Organism: Caenorhabditis elegans
Source: Alliance of Genome Resources disease annotations
Evidence codes: IEA electronic annotation

A plasma cell neoplasm that is characterized by the presence of a circulating clonal plasma cell count that exceeds 2x10^9/L or is 20% of the leukocyte differential count.

Associated genes (1):
- trt-1 (Telomerase reverse transcriptase): marker via orthology, IEA based on TERT (Hsa)

Identifier: DOID:9513
Synonyms: plasma cell leukaemia; plasma cell leukemias; plasmacytic leukaemia; plasmacytic leukemia; plasmacytic leukemias
Parent terms: is a multiple myeloma
